Organism: Homo sapiens
Source: Harmonizome dataset DGIdb Drug Targets 2026
Set type: drug
Association: protein-drug associations by data aggregation and curation
Measurement: association by data aggregation

Genes (9):
EML4, ALK, ROS1, INSR, IGF1R, FGFR1, EGFR, FLT3, TP53

Gene list: BRIGATINIB
Link: https://dgidb.org/results?searchType=drug&searchTerms=BRIGATINIB
